Myc (Myc proto-oncogene, bHLH transcription factor) (part 3 of 5)
Mus musculus, TFLink, small- and large-scale evidence

Targets, continued:
Icmt, Icosl, Id1, Id2, Id3, Id4, Ide, Idh1, Idh2, Idh3a, Idh3b, Idh3g, Idi1, Idnk, Ido1, Ido2, Ids, Idua, Ier2, Ier3, Ier3ip1, Ier5, Ier5l, Iffo1, Iffo2,
Ifi203, Ifi204, Ifi205, Ifi206, Ifi209, Ifi211, Ifi214, Ifi27, Ifi27l2a, Ifi27l2b, Ifi30, Ifi35, Ifi44, Ifi44l, Ifi47, Ifih1, Ifit1, Ifit1bl1, Ifit1bl2, Ifit2, Ifit3, Ifit3b, Ifitm10, Ifitm2, Ifitm3,
Ifitm5, Ifitm6, Ifitm7, Ifna2, Ifna5, Ifna7, Ifnar1, Ifnar2, Ifngr1, Ifngr2, Ifnl2, Ifnlr1, Ifrd1, Ifrd2, Ift122, Ift140, Ift172, Ift20, Ift22, Ift25, Ift27, Ift38, Ift43, Ift46, Ift52,
Ift54, Ift56, Ift57, Ift70a1, Ift70b, Ift74, Ift80, Ift81, Ift88, Iftap, Igbp1, Igdcc3, Igdcc4, Igf1, Igf1r, Igf2, Igf2bp1, Igf2bp2, Igf2bp3, Igf2r, Igfals, Igfbp1, Igfbp2, Igfbp3, Igfbp4,
Igfbp5, Igfbp6, Igfbp7, Igfbpl1, Igfl3, Igfn1, Ighd1-1, Ighg2b, Ighj1, Ighj2, Ighj3, Ighj4, Ighm, Ighmbp2, Ighv1-23, Ighv1-31, Ighv1-47, Ighv1-56, Ighv1-62-2, Ighv1-63, Ighv1-67, Ighv1-69, Ighv1-78, Ighv1-82, Ighv1-84,
Ighv11-2, Ighv2-6, Ighv2-7, Ighv4-1, Ighv5-2, Ighv5-9-1, Ighv7-3, Ighv8-12, Ighv8-5, Igkc, Igkj2, Igkj3, Igkj4, Igkj5, Igkv1-110, Igkv1-117, Igkv1-135, Igkv1-88, Igkv10-94, Igkv10-95, Igkv10-96, Igkv11-125, Igkv12-38, Igkv12-44, Igkv12-46,
Igkv12-89, Igkv12-98, Igkv14-111, Igkv14-126, Igkv14-130, Igkv15-103, Igkv19-93, Igkv2-109, Igkv2-112, Igkv2-137, Igkv20-101-2, Igkv3-12, Igkv3-4, Igkv3-5, Igkv3-7, Igkv4-58, Igkv4-61, Igkv4-62, Igkv4-81, Igkv4-86, Igkv4-91, Igkv6-13, Igkv6-14, Igkv6-17, Igkv6-25,
Igkv6-32, Igkv7-33, Igkv8-21, Igkv8-30, Igkv9-120, Igkv9-123, Igkv9-124, Iglc1, Iglc2, Iglc3, Iglc4, Iglj1, Iglj3, Iglj3p, Igll1, Iglv3, Igsf1, Igsf10, Igsf11, Igsf23, Igsf3, Igsf5, Igsf6, Igsf8, Igsf9,
Igsf9b, Igtp, Ihh, Iigp1, Iigp1c, Ik, Ikbip, Ikbkb, Ikbke, Ikbkg, Ikzf2, Ikzf3, Ikzf4, Ikzf5, Il10, Il10ra, Il10rb, Il11, Il11ra1, Il12a, Il12b, Il12rb1, Il12rb2, Il13ra1, Il13ra2,
Il15, Il15ra, Il16, Il17c, Il17d, Il17f, Il17ra, Il17rb, Il17rc, Il17rd, Il17re, Il18, Il18bp, Il18r1, Il18rap, Il19, Il1b, Il1f9, Il1r1, Il1r2, Il1rap, Il1rapl1, Il1rl1, Il1rl2, Il1rn,
Il2, Il20, Il20ra, Il20rb, Il21r, Il22ra1, Il22ra2, Il23a, Il24, Il25, Il27ra, Il2ra, Il2rb, Il2rg, Il31, Il33, Il34, Il36a, Il36rn, Il3ra, Il4, Il4i1, Il4ra, Il6, Il6ra,
Il6st, Il7, Il7r, Il9, Il9r, Ildr1, Ildr2, Ilf2, Ilf3, Ilk, Ilkap, Ilrun, Immp1l, Immp2l, Immt, Imp3, Imp4, Impa1, Impa2, Impact, Impdh1, Impdh2, Ina, Inafm1, Inafm2,
Inava, Inca1, Incenp, Inf2, Ing1, Ing2, Ing3, Ing4, Ing5, Inha, Inhba, Inhbb, Inhbc, Inhbe, Inhca, Inip, Inka1, Inka2, Inmt, Ino80, Ino80b, Ino80c, Ino80d, Ino80e, Inpp1,
Inpp4a, Inpp4b, Inpp5a, Inpp5b, Inpp5d, Inpp5e, Inpp5f, Inpp5j, Inpp5k, Inppl1, Insc, Insig1, Insig2, Insl3, Insl6, Insm1, Insm2, Insr, Insyn1, Insyn2a, Insyn2b, Ints1, Ints10, Ints11, Ints12,
Ints13, Ints14, Ints2, Ints3, Ints4, Ints5, Ints6, Ints6l, Ints7, Ints8, Ints9, Intu, Invs, Ip6k1, Ip6k2, Ip6k3, Ipcef1, Ipmk, Ipo11, Ipo13, Ipo4, Ipo5, Ipo7, Ipo8, Ipo9,
Ipp, Ippk, Iqank1, Iqcb1, Iqcc, Iqce, Iqcf3, Iqcf5, Iqcg, Iqch, Iqck, Iqgap1, Iqgap2, Iqgap3, Iqsec1, Iqsec2, Iqsec3, Irag1, Irag2, Irak1, Irak1bp1, Irak2, Irak3, Irak4, Ireb2,
Irf1, Irf2, Irf2bp1, Irf2bp2, Irf2bpl, Irf3, Irf4, Irf5, Irf6, Irf7, Irf8, Irf9, Irgm1, Irgm2, Irgq, Irs1, Irs2, Irs3, Irx1, Irx2, Irx3, Irx5, Irx6, Isca1, Isca2,
Iscu, Isg15, Isg20, Isg20l2, Isl1, Isl2, Islr, Islr2, Ism1, Ism2, Isoc1, Isoc2a, Isoc2b, Ist1, Isx, Isy1, Isyna1, Itch, Itfg1, Itfg2, Itga1, Itga10, Itga2b, Itga3, Itga4,
Itga5, Itga6, Itga7, Itga8, Itga9, Itgad, Itgal, Itgam, Itgav, Itgax, Itgb1, Itgb1bp1, Itgb1bp2, Itgb2, Itgb3, Itgb3bp, Itgb4, Itgb5, Itgb6, Itgb7, Itgb8, Itgbl1, Itih1, Itih2, Itih3,
Itih4, Itih5, Itk, Itln1, Itm2a, Itm2b, Itm2c, Itpa, Itpk1, Itpka, Itpkb, Itpkc, Itpr1, Itpr2, Itpr3, Itprid2, Itprip, Itpripl1, Itpripl2, Itsn1, Itsn2, Ivd, Ivns1abp, Iws1, Iyd,
Izumo1, Izumo1r, Izumo2, Izumo4, Jade1, Jade2, Jade3, Jag1, Jag2, Jagn1, Jak1, Jak2, Jak3, Jakmip1, Jakmip2, Jakmip3, Jam2, Jam3, Jaml, Jarid2, Jazf1, Jcad, Jchain, Jdp2, Jhy,
Jkamp, Jmjd1c, Jmjd4, Jmjd6, Jmjd7, Jmjd8, Jmy, Josd1, Josd2, Jph1, Jph2, Jph4, Jpt1, Jpt2, Jrk, Jrkl, Jtb, Jun, Junb, Jund, Jup, Kalrn, Kank1, Kank2, Kank3,
Kank4, Kansl1, Kansl1l, Kansl2, Kansl3, Kantr, Kars1, Kash5, Kat14, Kat2a, Kat2b, Kat5, Kat6a, Kat6b, Kat7, Kat8, Katna1, Katnal1, Katnal2, Katnb1, Katnbl1, Katnip, Kazald1, Kazn, Kbtbd11,
Kbtbd12, Kbtbd13, Kbtbd2, Kbtbd3, Kbtbd4, Kbtbd6, Kbtbd7, Kbtbd8, Kcmf1, Kcna1, Kcna2, Kcna3, Kcna4, Kcna5, Kcna7, Kcnab1, Kcnab2, Kcnab3, Kcnb1, Kcnb2, Kcnc1, Kcnc3, Kcnc4, Kcnd1, Kcnd2,
Kcnd3, Kcne1, Kcne2, Kcne3, Kcne4, Kcne5, Kcnf1, Kcng1, Kcng2, Kcng3, Kcnh1, Kcnh2, Kcnh3, Kcnh4, Kcnh5, Kcnh6, Kcnh7, Kcnip1, Kcnip2, Kcnip3, Kcnip4, Kcnj1, Kcnj11, Kcnj12, Kcnj15,
Kcnj16, Kcnj2, Kcnj3, Kcnj4, Kcnj5, Kcnj6, Kcnj8, Kcnj9, Kcnk1, Kcnk10, Kcnk12, Kcnk13, Kcnk16, Kcnk2, Kcnk3, Kcnk5, Kcnk6, Kcnk7, Kcnmb2, Kcnmb4, Kcnn1, Kcnn2, Kcnn3, Kcnn4, Kcnq1,
Kcnq2, Kcnq3, Kcnq4, Kcnq5, Kcns1, Kcns2, Kcns3, Kcnt1, Kcnt2, Kcnu1, Kcnv2, Kcp, Kctd1, Kctd10, Kctd11, Kctd12, Kctd13, Kctd14, Kctd15, Kctd17, Kctd18, Kctd19, Kctd2, Kctd20, Kctd21,
Kctd3, Kctd4, Kctd5, Kctd6, Kctd7, Kctd8, Kctd9, Kdelr1, Kdelr2, Kdelr3, Kdf1, Kdg4, Kdm1a, Kdm1b, Kdm2b, Kdm3a, Kdm3b, Kdm4a, Kdm4b, Kdm4c, Kdm4d, Kdm5a, Kdm5b, Kdm5c, Kdm5d,
Kdm6a, Kdm6b, Kdm7a, Kdm8, Kdr, Kdsr, Keap1, Keg1, Kel, Khdc4, Khdrbs1, Khdrbs2, Khdrbs3, Khk, Khnyn, Khsrp, Kiaa0100, Kiaa0895, Kiaa1522, Kidins220, Kif11, Kif12, Kif13a, Kif13b, Kif14,
Kif15, Kif16b, Kif17, Kif18a, Kif18b, Kif19a, Kif1a, Kif1b, Kif1c, Kif20a, Kif20b, Kif21a, Kif21b, Kif22, Kif23, Kif24, Kif26a, Kif26b, Kif28, Kif2a, Kif2b, Kif2c, Kif3a, Kif3b, Kif3c,
Kif4, Kif5b, Kif5c, Kif6, Kif7, Kif9, Kifap3, Kifbp, Kifc1, Kifc2, Kifc3, Kifc5b, Kin, Kirrel1, Kirrel2, Kirrel3, Kiss1, Kiss1r, Kit, Kitl, Kiz, Kl, Klb, Klc1, Klc2,
Klc3, Klc4, Klf10, Klf11, Klf12, Klf13, Klf14, Klf15, Klf16, Klf2, Klf3, Klf4, Klf5, Klf7, Klf8, Klf9, Klhdc1, Klhdc10, Klhdc2, Klhdc3, Klhdc4, Klhdc7a, Klhdc8a, Klhdc8b, Klhdc9,
Klhl10, Klhl11, Klhl12, Klhl13, Klhl14, Klhl15, Klhl17, Klhl18, Klhl2, Klhl20, Klhl21, Klhl22, Klhl23, Klhl24, Klhl25, Klhl26, Klhl28, Klhl29, Klhl3, Klhl31, Klhl32, Klhl33, Klhl34, Klhl35, Klhl36,
Klhl38, Klhl41, Klhl42, Klhl6, Klhl7, Klhl8, Klhl9, Klk1, Klk10, Klk12, Klk15, Klk1b11, Klk1b16, Klk1b22, Klk1b4, Klk8, Klk9, Klkb1, Klra5, Klra8, Klrb1a, Klrb1b, Klrb1c, Klrd1, Klre1,
Klrg2, Klrh1, Klri2, Klrk1, Kmo, Kmt2a, Kmt2b, Kmt2d, Kmt2e, Kmt5a, Kmt5b, Kmt5c, Kncn, Kndc1, Kng1, Kng2, Knl1, Knop1, Knstrn, Kntc1, Kpna1, Kpna2, Kpna3, Kpna4, Kpna6,
Kpna7, Kpnb1, Kptn, Krabd3, Kras, Krcc1, Kremen1, Kremen2, Kri1, Krit1, Krr1, Krt13, Krt14, Krt15, Krt16, Krt17, Krt18, Krt19, Krt222, Krt23, Krt36, Krt39, Krt4, Krt7, Krt75,
Krt77, Krt8, Krt80, Krt86, Krt87, Krt88, Krtap1-5, Krtap10-21, Krtap10-25, Krtap10-33, Krtap10-34, Krtap10-4, Krtap11-1, Krtap12-20, Krtap12-22, Krtap13-20, Krtap15-1, Krtap16-3, Krtap17-1, Krtap19-5, Krtap19-9b, Krtap2-22, Krtap22-2, Krtap28-13, Krtap29-1,
Krtap31-1, Krtap4-24, Krtap4-25, Krtap4-27, Krtap4-7, Krtap5-21, Krtap5-3, Krtap5-5, Krtap9-1, Krtcap2, Krtcap3, Krtdap, Ksr1, Ksr2, Kti12, Ktn1, Kxd1, Ky, Kyat1, Kyat3, Kynu, L1cam, L1td1, L2hgdh, L3hypdh,
L3mbtl1, L3mbtl2, L3mbtl3, L3mbtl4, Lacc1, Lactb, Lactb2, Lactbl1, Lad1, Lag3, Lage3, Lair1, Lama1, Lama2, Lama3, Lama4, Lama5, Lamb1, Lamb2, Lamb3, Lamc1, Lamc2, Lamc3, Lamp1, Lamp2,
Lamp5, Lamtor1, Lamtor2, Lamtor3, Lamtor4, Lamtor5, Lancl1, Lancl2, Lancl3, Lap3, Laptm4a, Laptm4b, Laptm5, Large1, Large2, Larp1, Larp1b, Larp4, Larp4b, Larp7, Lars1, Lars2, Las1l, Lasp1, Lat,
Lat2, Lats1, Lats2, Lax1, Layn, Lbh, Lbhd1, Lbhd2, Lbp, Lbr, Lbx1, Lbx2, Lca5, Lca5l, Lcat, Lce1a2, Lce1f, Lce6a, Lck, Lclat1, Lcmt1, Lcmt2, Lcn2, Lcn5, Lcn6,
Lcor, Lcorl, Lcp1, Lcp2, Lctl, Ldaf1, Ldb1, Ldb2, Ldb3, Ldha, Ldhal6b, Ldhb, Ldhd, Ldlr, Ldlrad1, Ldlrad2, Ldlrad3, Ldlrad4, Ldlrap1, Leap2, Lect2, Lef1, Lefty1, Lefty2, Lekr1,
Lemd1, Lemd2, Lemd3, Lenep, Leng1, Leng8, Leng9, Leo1, Lep, Lepr, Leprot, Leprotl1, Letm1, Letm2, Letmd1, Lfng, Lgals1, Lgals2, Lgals3, Lgals3bp, Lgals4, Lgals7, Lgals8, Lgals9, Lgalsl,
Lgalslb, Lgi2, Lgi3, Lgi4, Lgmn, Lgr4, Lgr5, Lgr6, Lgsn, Lhb, Lhcgr, Lhfpl2, Lhfpl3, Lhfpl4, Lhfpl5, Lhfpl6, Lhfpl7, Lhpp, Lhx1, Lhx2, Lhx3, Lhx4, Lhx6, Lhx8, Lhx9,
Lias, Liat1, Lif, Lifr, Lig1, Lig3, Lig4, Lilra6, Lima1, Limch1, Limd1, Limd2, Lime1, Limk1, Limk2, Lims1, Lims2, Lin28a, Lin28b, Lin37, Lin52, Lin54, Lin7a, Lin7b, Lin7c,
Lin9, Lingo1, Lingo2, Lingo3, Lingo4, Lins1, Lipa, Lipc, Lipe, Lipg, Liph, Lipm, Lipn, Lipo2, Lipo3, Lipt1, Lipt2, Litaf, Lix1, Lix1l, Lkaaear1, Llgl1, Llgl2, Llph, Lman1,
Lman2, Lman2l, Lmbr1, Lmbr1l, Lmbrd1, Lmbrd2, Lmcd1, Lmf1, Lmf2, Lmln, Lmna, Lmnb1, Lmnb2, Lmntd1, Lmo1, Lmo2, Lmo3, Lmo4, Lmo7, Lmod1, Lmod3, Lmtk2, Lmtk3, Lmx1a, Lnpep,
Lnpk, Lnx1, Lnx2, Lonp1, Lonp2, Lonrf1, Lonrf2, Lonrf3, Lox, Loxhd1, Loxl1, Loxl3, Loxl4, Lpar1, Lpar2, Lpar3, Lpar5, Lpar6, Lpcat1, Lpcat2, Lpcat3, Lpcat4, Lpgat1, Lpin1, Lpin2,
Lpin3, Lpl, Lpp, Lpxn, Lrat, Lratd1, Lratd2, Lrba, Lrch1, Lrch2, Lrch3, Lrch4, Lrcol1, Lrfn1, Lrfn2, Lrfn3, Lrfn4, Lrfn5, Lrguk, Lrif1, Lrig1, Lrig2, Lrig3, Lrmda, Lrp1,
Lrp10, Lrp11, Lrp12, Lrp1b, Lrp2, Lrp2bp, Lrp3, Lrp4, Lrp5, Lrp6, Lrp8, Lrpap1, Lrpprc, Lrr1, Lrrc1, Lrrc10b, Lrrc14, Lrrc14b, Lrrc15, Lrrc17, Lrrc18, Lrrc2, Lrrc20, Lrrc23, Lrrc24,
Lrrc25, Lrrc26, Lrrc27, Lrrc28, Lrrc3, Lrrc32, Lrrc36, Lrrc37, Lrrc37a, Lrrc38, Lrrc39, Lrrc3b, Lrrc3c, Lrrc4, Lrrc40, Lrrc41, Lrrc42, Lrrc45, Lrrc46, Lrrc47, Lrrc49, Lrrc4b, Lrrc4c, Lrrc51, Lrrc52,
Lrrc56, Lrrc57, Lrrc58, Lrrc59, Lrrc61, Lrrc63, Lrrc66, Lrrc7, Lrrc71, Lrrc72, Lrrc73, Lrrc74b, Lrrc75a, Lrrc75b, Lrrc78, Lrrc8a, Lrrc8b, Lrrc8c, Lrrc8d, Lrrc8e, Lrrc9, Lrrcc1, Lrrd1, Lrrfip1, Lrrfip2,
Lrriq1, Lrriq3, Lrriq4, Lrrk1, Lrrk2, Lrrn3, Lrrn4, Lrrn4cl, Lrrtm1, Lrrtm2, Lrrtm3, Lrsam1, Lrtm1, Lrtm2, Lrwd1, Lsamp, Lsg1, Lsm1, Lsm10, Lsm11, Lsm12, Lsm14a, Lsm14b, Lsm2, Lsm3,
Lsm4, Lsm5, Lsm6, Lsm7, Lsm8, Lsmem1, Lsp1, Lsr, Lss, Lta, Lta4h, Ltb, Ltbp1, Ltbp2, Ltbp4, Ltbr, Ltc4s, Ltf, Ltk, Ltn1, LTO1, Ltv1, Luc7l, Luc7l2, Luc7l3,
Lurap1, Lurap1l, Luzp1, Luzp4, Lvrn, Lxn, Ly6a, Ly6c2, Ly6d, Ly6e, Ly6g2, Ly6g5b, Ly6g5c, Ly6g6c, Ly6g6d, Ly6g6f, Ly6h, Ly6i, Ly6k, Ly6m, Ly75, Ly86, Ly9, Ly96, Lyar,
Lyg1, Lyl1, Lyn, Lynx1, Lypd1, Lypd6, Lypd6b, Lypd9, Lypla1, Lypla2, Lyplal1, Lyrm1, Lyrm2, Lyrm4, Lyrm7, Lyrm9, Lyset, Lysmd1, Lysmd2, Lysmd3, Lysmd4, Lyst, Lyve1, Lyz1, Lyz2,
Lyzl1, Lyzl4, Lyzl6, Lzic, Lztfl1, Lztr1, Lzts1, Lzts2, Lzts3, M1ap, M6pr, Mab21l1, Mab21l2, Mab21l3, Mab21l4, Macf1, Macir, Maco1, Macrod1, Macrod2, Macroh2a1, Macroh2a2, Mad1l1, Mad2l1, Mad2l1bp,
Mad2l2, Madcam1, Madd, Maea, Mael, Maf, Maf1, Mafa, Mafb, Maff, Mafg, Mafk, Magea9, Mageb3, Maged1, Maged2, Magee1, Mageh1, Magi1, Magi2, Magi3, Magix, Magoh, Magohb, Magt1,
Maip1, Mak, Mak16, Mal, Mal2, Mall, Malrd1, Malsu1, Malt1, Mamdc4, Maml1, Maml2, Maml3, Mamld1, Mamstr, Man1a, Man1a2, Man1b1, Man1c1, Man2a1, Man2a2, Man2b1, Man2b2, Man2c1, Manba,
Manbal, Manea, Maneal, Manf, Mansc1, Mansc4, Maoa, Maob, Map10, Map1a, Map1b, Map1lc3a, Map1lc3b, Map1s, Map2, Map2k1, Map2k2, Map2k3, Map2k4, Map2k5, Map2k6, Map2k7, Map3k1, Map3k10, Map3k11,
Map3k12, Map3k13, Map3k14, Map3k15, Map3k2, Map3k20, Map3k21, Map3k3, Map3k4, Map3k5, Map3k6, Map3k7, Map3k7cl, Map3k8, Map3k9, Map4, Map4k1, Map4k2, Map4k3, Map4k4, Map4k5, Map6, Map6d1, Map7, Map7d1,
Map7d2, Map9, Mapda, Mapk1, Mapk10, Mapk11, Mapk12, Mapk13, Mapk14, Mapk15, Mapk1ip1, Mapk1ip1l, Mapk3, Mapk4, Mapk6, Mapk7, Mapk8, Mapk8ip1, Mapk8ip2, Mapk8ip3, Mapk9, Mapkap1, Mapkapk2, Mapkapk3, Mapkapk5,
Mapkbp1, Mapre1, Mapre2, Mapre3, Mapt, Marchf1, Marchf10, Marchf11, Marchf2, Marchf3, Marchf4, Marchf5, Marchf6, Marchf7, Marchf8, Marchf9, Marcks, Marcksl1, Marf1, Mark1, Mark2, Mark3, Mark4, Mars1, Mars2,
Marveld1, Marveld2, Marveld3, Maskbp3, Masp1, Masp2, Mast1, Mast2, Mast3, Mast4, Mastl, Mat1a, Mat2a, Mat2b, Matcap1, Matk, Matn2, Matn3, Matn4, Matr3, Mau2, Mavs, Max, Mb, Mb21d2,
Mbd2, Mbd3, Mbd3l2, Mbd4, Mbd5, Mbd6, Mbip, Mbl1, Mbl2, Mblac1, Mblac2, Mbnl1, Mbnl2, Mbnl3, Mboat1, Mboat2, Mboat7, Mbp, Mbtd1, Mbtps1, Mbtps2, Mc1r, Mc2r, Mc3r, Mc5r,
Mcam, Mcat, Mcc, Mccc1, Mccc2, Mcee, Mcf2, Mcf2l, Mcfd2, Mchr1, Mcidas, Mcl1, Mcm10, Mcm2, Mcm3, Mcm3ap, Mcm4, Mcm6, Mcm7, Mcm8, Mcm9, Mcmbp, Mcmdc2, Mcoln1, Mcoln2,
Mcoln3, Mcph1, Mcpt8, Mcrip1, Mcrip2, Mcrs1, Mctp1, Mctp2, Mcts1, Mcts2, Mcu, Mcub, Mcur1, Mdc1, Mdfi, Mdfic, Mdga1, Mdga2, Mdh1, Mdh1b, Mdh2, Mdk, Mdm2, Mdm4, Mdn1,
Mdp1, Me1, Me2, Me3, Mea1, Meaf6, Meak7, Mecom, Mecp2, Mecr, Med1, Med10, Med11, Med12, Med12l, Med13, Med13l, Med14, Med15, Med16, Med17, Med18, Med19, Med20, Med21,
Med22, Med24, Med25, Med26, Med27, Med28, Med29, Med30, Med31, Med4, Med6, Med7, Med8, Med9, Medag, Mef2a, Mef2b, Mef2c, Mef2d, Mefv, Megf10, Megf11, Megf6, Megf8, Megf9,
Mei1, Mei4, Meig1, Meikin, Meiob, Meiosin, Meis1, Meis2, Meis3, Melk, Meltf, Memo1, Men1, Meox1, Meox2, Mepce, Mepe, Mertk, Mesd, Mesp1, Mest, Met, Metap1, Metap1d, Metap2,
Methig1, Metrn, Metrnl, Mettl1, Mettl13, Mettl14, Mettl15, Mettl16, Mettl17, Mettl18, Mettl2, Mettl21a, Mettl22, Mettl23, Mettl24, Mettl25, Mettl25b, Mettl26, Mettl27, Mettl28, Mettl3, Mettl4, Mettl5, Mettl6, Mettl8,
Mettl9, Mex3a, Mex3b, Mex3c, Mex3d, Mfap1a, Mfap1b, Mfap2, Mfap3, Mfap3l, Mfap4, Mfap5, Mff, Mfge8, Mfhas1, Mfn1, Mfn2, Mfng, Mfsd1, Mfsd11, Mfsd12, Mfsd2a, Mfsd2b, Mfsd6, Mfsd6l,
Mfsd8, Mga, Mgam, Mgarp, Mgat1, Mgat2, Mgat3, Mgat4a, Mgat4b, Mgat4c, Mgat4f, Mgat5, Mgat5b, Mgl2, Mgll, Mgme1, Mgmt, Mgp, Mgrn1, Mgst1, Mgst2, Mgst3, Mia, Mia2, Mia3,
Mib1, Mib2, Mical1, Mical2, Mical3, Micall1, Micall2, Micos10, Micos13, Micu1, Micu2, Micu3, Mid1, Mid1ip1, Mid2, Mideas, Midn, Mief1, Mief2, Mien1, Mier1, Mier2, Mier3, Mif, Mif4gd,
Miga1, Miga2, Miip, Mill1, Milr1, Mims1, Mims2, Minar1, Mindy1, Mindy2, Mindy3, Mindy4, Mink1, Minpp1, Mios, Miox, Mipep, Mipol1, Mis12, Mis18a, Mis18bp1, Misfa, Misp, Misp3, Mitd1,
Mitf, Mix23, Mixl1, Mki67, Mkks, Mkln1, Mknk1, Mknk2, Mkrn1, Mkrn2, Mkrn2os, Mkrn3, Mks1, Mkx, Mlana, Mlec, Mlf1, Mlf2, Mlh1, Mlh3, Mlip, Mlkl, Mllt1, Mllt10, Mllt11,
Mllt3, Mllt6, Mlph, Mlst8, Mlx, Mlxip, Mlxipl, Mlycd, Mmaa, Mmab, Mmachc, Mmadhc, Mmd, Mmd2, Mme, Mmel1, Mmgt1, Mmgt2, Mmp11, Mmp12, Mmp14, Mmp15, Mmp16, Mmp17, Mmp19,
Mmp1b, Mmp2, Mmp21, Mmp23, Mmp24, Mmp27, Mmp28, Mmp8, Mmp9, Mms19, Mms22l, Mmut, Mn1, Mnat1, Mnd1, Mndal, Mnmip1, Mns1, Mnt, Mnx1, Moap1, Mob1a, Mob1b, Mob2, Mob3a,
Mob3b, Mob3c, Mob4, Mobp, Mocos, Mocs1, Mocs2, Mocs3, Mogat1, Mogat2, Mogs, Mok, Mon1a, Mon1b, Mon2, Morc1, Morc2a, Morc2b, Morc3, Morc4, Morf4l1, Morf4l2, Morn1, Morn2, Morn3,
Morn4, Morn5, Mosmo, Mospd1, Mospd2, Mospd3, Mov10, Mov10l1, Moxd1, Moxd2, Mpc1, Mpc2, Mpdu1, Mpdz, Mpeg1, Mpg, Mphosph10, Mphosph6, Mphosph8, Mphosph9, Mpi, Mplkip, Mpnd, Mpo, Mpp1,
Mpp2, Mpp3, Mpp4, Mpp7, Mppe1, Mpped1, Mpped2, Mprip, Mpst, Mpv17, Mpv17l, Mpv17l2, Mpz, Mpzl1, Mpzl2, Mpzl3, Mr1, Mrap, Mrap2, Mras, Mrc1, Mrc2, Mre11a, Mreg, Mrfap1,
Mrgbp, Mrgpra3, Mrgprb1, Mrgprd, Mrgpre, Mrgprf, Mrgprg, Mrgprh, Mri1, Mrln, Mrm1, Mrm2, Mrm3, Mrnip, Mro, Mroh1, Mroh2a, Mroh3, Mroh4, Mroh5, Mroh6, Mroh7, Mroh8, Mroh9, Mrpl1,
Mrpl10, Mrpl11, Mrpl12, Mrpl13, Mrpl14, Mrpl15, Mrpl16, Mrpl17, Mrpl18, Mrpl19, Mrpl2, Mrpl20, Mrpl21, Mrpl22, Mrpl23, Mrpl24, Mrpl27, Mrpl28, Mrpl3, Mrpl30, Mrpl32, Mrpl33, Mrpl34, Mrpl35, Mrpl36,
Mrpl37, Mrpl38, Mrpl39, Mrpl4, Mrpl40, Mrpl41, Mrpl42, Mrpl43, Mrpl44, Mrpl45, Mrpl46, Mrpl47, Mrpl48, Mrpl49, Mrpl50, Mrpl51, Mrpl52, Mrpl53, Mrpl54, Mrpl55, Mrpl57, Mrpl58, Mrpl9, Mrps10, Mrps11,
Mrps12, Mrps14, Mrps15, Mrps16, Mrps17, Mrps18a, Mrps18b, Mrps18c, Mrps2, Mrps21, Mrps22, Mrps23, Mrps24, Mrps25, Mrps26, Mrps27, Mrps28, Mrps30, Mrps31, Mrps33, Mrps34, Mrps35, Mrps5, Mrps6, Mrps7,
Mrps9, Mrrf, Mrs2, Mrtfa, Mrtfb, Mrto4, Ms4a1, Ms4a10, Ms4a13, Ms4a19, Ms4a2, Ms4a20, Ms4a3, Ms4a4a, Ms4a4c, Ms4a4d, Ms4a5, Ms4a6b, Ms4a6d, Ms4a7, Ms4a8a, Msantd1, Msantd2, Msantd3, Msantd4,
Msc, Msgn1, Msh2, Msh3, Msh4, Msh5, Msh6, Msi1, Msi2, Msl1, Msl2, Msl3, Msl3l2, Msln, Msmb, Msmo1, Msn, Msrb1, Msrb2, Msrb3, Mst1, Mst1r, Mstn, Msto1, Msx1,
Msx2, Msx3, Mt-Cyb, Mt1, Mt2, Mt3, Mt4, Mta1, Mta2, Mta3, Mtap, Mtarc1, Mtarc2, Mtbp, Mtch1, Mtch2, Mtcl1, Mtcl2, Mtcl3, Mtco1, Mtcp1, Mtdh, Mterf1a, Mterf1b, Mterf2,
Mterf3, Mterf4, Mtf1, Mtf2, Mtfmt, Mtfp1, Mtfr1, Mtfr1l, Mtfr2, Mtg1, Mtg2, Mthfd1, Mthfd1l, Mthfd2, Mthfd2l, Mthfr, Mthfs, Mthfsd, Mthfsl, Mtif2, Mtif3, Mtm1, Mtmr1, Mtmr10, Mtmr11,
Mtmr12, Mtmr14, Mtmr2, Mtmr3, Mtmr4, Mtmr6, Mtmr7, Mtmr9, Mtnap1, Mtnd1, Mtnd2, Mtnd3, Mtnd4, Mtnd4l, Mtnd5, Mtnd6, Mtnr1a, Mtnr1b, Mto1, Mtor, Mtpap, Mtr, Mtres1, Mtrex, Mtrf1,
Mtrf1l, Mtrr, Mtss1, Mtss2, Mttp, Mturn, Mtus1, Mtus2, Mtx1, Mtx2, Mtx3, Muc1, Muc2, Muc20, Muc21, Muc4, Muc5b, Muc6, Mucl2, Mucl3, Mug1, Mul1, Mup20, Mup21, Mup3,
Mup5, Mup6, Mus81, Musk, Mustn1, Mutyh, Mvb12a, Mvb12b, Mvd, Mvk, Mvp, Mx1, Mx2, Mxd1, Mxd3, Mxd4, Mxi1, Mxra7, Mxra8, Myadm, Myadml2, Myb, Mybbp1a, Mybl2, Mybpc1,
Mybpc2, Mybph, Mybphl, Myc, Mycbp, Mycbp2, Mycbpap, Mycl, Mycn, Myct1, Myd88, Mydgf, Myef2, Myg1, Myh10, Myh11, Myh13, Myh14, Myh6, Myh7b, Myh8, Myh9, Myl12a, Myl12b, Myl2,
Myl3, Myl4, Myl6, Myl6b, Myl7, Myl9, Mylip, Mylk, Mylk2, Mylk3, Mylpf, Mymx, Mynn, Myo10, Myo15a, Myo15b, Myo18a, Myo18b, Myo19, Myo1a, Myo1b, Myo1c, Myo1d, Myo1e, Myo1f,
Myo1g, Myo1h, Myo3b, Myo5a, Myo5b, Myo5c, Myo6, Myo7a, Myo7b, Myo9a, Myo9b, Myocd, Myof, Myom1, Myom2, Myom3, Myorg, Myoz1, Mypn, Mypop, Myrf, Myrip, Mysm1, Myt1, Myt1l,
Myzap, Mzb1, Mzf1, Mzt1, Mzt2, N4bp1, N4bp2, N4bp2l1, N4bp2l2, N4bp3, Naa10, Naa11, Naa12, Naa15, Naa16, Naa20, Naa25, Naa30, Naa35, Naa38, Naa40, Naa50, Naa60, Naa80, Naaa,
Naalad2, Naaladl1, Nab1, Nab2, Nabp1, Nabp2, Naca, Nacad, Nacc1, Nacc2, Nadk, Nadk2, Nadsyn1, Nae1, Naf1, Naga, Nagk, Naglu, Nagpa, Nags, Naif1, Naip2, Naip6, Nalf2, Nampt,
Nanog, Nanos1, Nanp, Nans, Nap1l1, Nap1l2, Nap1l3, Nap1l4, Nap1l5, Napa, Napb, Napepld, Napg, Naprt, Napsa, Narf, Nars1, Nars2, Nasp, Nat10, Nat14, Nat2, Nat3, Nat8, Nat8f1,
Nat8f2, Nat8f3, Nat8f4, Nat8f5, Nat8l, Nat9, Natd1, Nav1, Nav2, Nav3, Naxd, Naxe, Nbas, Nbdy, Nbea, Nbeal1, Nbeal2, Nbl1, Nbn, Nbr1, Ncald, Ncam1, Ncam2, Ncan, Ncapd2,
Ncapg, Ncapg2, Ncaph, Ncaph2, Ncbp1, Ncbp2, Ncbp2as2, Ncbp3, Nccrp1, Ncdn, Nceh1, Ncf1, Ncf2, Ncf4, Nck1, Nck2, Nckap1, Nckap1l, Nckap5, Nckap5l, Nckipsd, Ncln, Ncmap, Ncoa1, Ncoa2,
Ncoa4, Ncoa5, Ncoa6, Ncoa7, Ncor2, Ncs1, Ncstn, Ndc1, Ndc80, Nde1, Ndel1, Ndfip1, Ndfip2, Ndn, Ndnf, Ndor1, Ndp, Ndrg1, Ndrg2, Ndrg3, Ndrg4, Ndst1, Ndst3, Ndst4, Ndufa1,
Ndufa10, Ndufa11, Ndufa12, Ndufa13, Ndufa2, Ndufa3, Ndufa5, Ndufa6, Ndufa7, Ndufa8, Ndufa9, Ndufab1, Ndufaf1, Ndufaf2, Ndufaf3, Ndufaf4, Ndufaf5, Ndufaf6, Ndufaf7, Ndufaf8, Ndufb10, Ndufb11, Ndufb2, Ndufb3, Ndufb4,
Ndufb5, Ndufb6, Ndufb7, Ndufb8, Ndufb9, Ndufc1, Ndufc2, Ndufs1, Ndufs2, Ndufs3, Ndufs4, Ndufs5, Ndufs6, Ndufs7, Ndufs8, Ndufv1, Ndufv2, Ndufv3, Neb, Nebl, Necab1, Necab2, Necab3, Necap1, Necap2,
Nectin1, Nectin2, Nectin3, Nectin4, Nedd1, Nedd4, Nedd4l, Nedd8, Nedd9, Nefl, Nefm, Negr1, Neil1, Neil2, Neil3, Nek1, Nek10, Nek11, Nek2, Nek3, Nek4, Nek5, Nek6, Nek7, Nek8,
Nek9, Nelfa, Nelfb, Nelfcd, Nelfe, Nell2, Nemf, Nemp1, Nemp2, Nes, Net1, Neu1, Neu2, Neu3, Neurl1a, Neurl1b, Neurl2, Neurl3, Neurl4, Neurod1, Neurod2, Neurod4, Neurod6, Neurog1, Neurog3,
Nexmif, Nexn, Nf1, Nf2, Nfam1, Nfasc, Nfat5, Nfatc2, Nfatc2ip, Nfatc3, Nfatc4, Nfe2l1, Nfe2l2, Nfe2l3, Nfia, Nfib, Nfic, Nfil3, Nfix, Nfkb1, Nfkb2, Nfkbia, Nfkbib, Nfkbid, Nfkbie,
Nfkbil1, Nfkbiz, Nfrkb, Nfs1, Nfu1, Nfx1, Nfxl1, Nfya, Nfyb, Nfyc, Ngb, Ngdn, Ngef, Ngf, Ngly1, Ngrn, Nhej1, Nherf1, Nherf2, Nhlh1, Nhlh2, Nhlrc1, Nhlrc2, Nhlrc3, Nhp2,
Nhs, Nhsl1, Nhsl2, Niban1, Niban2, Niban3, Nicn1, Nicol1, Nid2, Nif3l1, Nifk, Nim1k, Nin, Ninj1, Ninj2, Ninl, Nip7, Nipa2, Nipal1, Nipal2, Nipal3, Nipal4, Nipbl, Nipsnap1, Nipsnap2,
Nipsnap3a, Nipsnap3b, Nisch, Nit1, Nit2, Nkain1, Nkain2, Nkain4, Nkap, Nkapd1, Nkapl, Nkd1, Nkd2, Nkg7, Nkiras1, Nkiras2, Nkpd1, Nkrf, Nktr, Nkx1-1, Nkx1-2, Nkx2-1, Nkx2-2, Nkx2-5, Nkx2-6,
Nkx3-1, Nkx6-1, Nkx6-2, Nkx6-3, Nle1, Nlgn1, Nlgn2, Nlgn3, Nlk, Nln, Nlrc3, Nlrc4, Nlrp12, Nlrp14, Nlrp1a, Nlrp1b, Nlrp3, Nlrp4a, Nlrp6, Nlrp9a, Nlrp9b, Nlrx1, Nmb, Nmbr, Nmd3,
Nme1, Nme2, Nme3, Nme4, Nme5, Nme6, Nme7, Nme8, Nme9, Nmi, Nmnat1, Nmnat2, Nmnat3, Nmral1, Nmrk1, Nmt1, Nmt2, Nmu, Nnat, Nnmt, Nnt, Noa1, Noazfp, Nob1, Nobox,
Noc2l, Noc3l, Noc4l, Noct, Nod1, Nod2, Nog, Nol10, Nol11, Nol12, Nol3, Nol4, Nol4l, Nol6, Nol7, Nol8, Nol9, Nom1, Nomo1, Nono, Nop10, Nop14, Nop16, Nop2, Nop53,
Nop56, Nop58, Nop9, Nopchap1, Nos1, Nos1ap, Nos2, Nosip, Nostrin, Notch1, Notch3, Notch4, Notum, Nova1, Nova2, Nox1, Nox4, Noxa1, Noxo1, Npas1, Npas2, Npat, Npb, Npc1, Npc2,
Npcd, Npdc1, Npepl1, Npepps, Npff, Nphp1, Nphp3, Nphp4, Nphs1, Npl, Nploc4, Npm1, Npm2, Npm3, Npnt, Nppa, Nppb, Nppc, Npr1, Npr2, Npr3, Nprl2, Nprl3, Npsr1, Nptn,
Nptx1, Nptx2, Nptxr, Npw, Npy, Npy1r, Npy4r, Nqo1, Nqo2, Nr0b1, Nr0b2, Nr1d1, Nr1d2, Nr1h2, Nr1h3, Nr1h4, Nr1h5, Nr1i2, Nr1i3, Nr2c1, Nr2c2, Nr2c2ap, Nr2e1, Nr2e3, Nr2f1,
Nr2f2, Nr2f6, Nr3c2, Nr4a1, Nr4a2, Nr4a3, Nr5a2, Nr6a1, Nradd, Nrap, Nrarp, Nras, Nrbf2, Nrbp1, Nrbp2, Nrcam, Nrdc, Nrde2, Nrep, Nrf1, Nrg1, Nrg2, Nrg3, Nrg4, Nrgn,
Nrip1, Nrip2, Nrip3, Nrm, Nrn1, Nrn1l, Nrp1, Nrp2, Nrros, Nrsn1, Nrtn, Nrxn1, Nrxn2, Nrxn3, Nsa2, Nsd2, Nsd3, Nsdhl, Nsf, Nsfl1c, Nsg1, Nsg2, Nsl1, Nsmaf, Nsmce1,
Nsmce2, Nsmce3, Nsmce4a, Nsmf, Nsrp1, Nsun2, Nsun3, Nsun4, Nsun5, Nsun6, Nsun7, Nt5c, Nt5c1a, Nt5c2, Nt5c3, Nt5c3b, Nt5dc1, Nt5dc2, Nt5dc3, Nt5e, Nt5m, Ntan1, Ntaq1, Ntf3, Ntf5,
Nthl1, Ntm, Ntmt1, Ntmt2, Ntn1, Ntn3, Ntn4, Ntn5, Ntng1, Ntng2, Ntpcr, Ntrk1, Ntrk2, Ntrk3, Ntsr1, Ntsr2, Nuak1, Nuak2, Nub1, Nubp1, Nubp2, Nubpl, Nucb1, Nucb2, Nucks1,
Nucleolin, Nudc, Nudcd1, Nudcd2, Nudcd3, Nudt1, Nudt12, Nudt13, Nudt14, Nudt16, Nudt16l1, Nudt17, Nudt18, Nudt19, Nudt2, Nudt21, Nudt22, Nudt3, Nudt4, Nudt5, Nudt6, Nudt7, Nudt8, Nudt9, Nuf2,
Nufip1, Nufip2, Nuggc, Numa1, Numb, Numbl, Nup107, Nup133, Nup153, Nup155, Nup160, Nup188, Nup205, Nup210, Nup210l, Nup214, Nup35, Nup37, Nup42, Nup43, Nup50, Nup54, Nup58, Nup62cl, Nup85,
Nup88, Nup93, Nupr1, Nupr2, Nus1, Nusap1, Nutf2, Nutm1, Nvl, Nwd1, Nwd2, Nxf1, Nxf2, Nxf7, Nxn, Nxnl2, Nxpe2, Nxpe3, Nxpe5, Nxph1, Nxph3, Nxph4, Nxt1, Nxt2, Nyap1,
Nyap2, Nynrin, Oacyl, Oaf, Oard1, Oas1a, Oas1b, Oas1c, Oas1f, Oas2, Oas3, Oasl1, Oasl2, Oat, Oaz1, Oaz2, Oaz3, Obi1, Obox5, Obox6, Obscn, Obsl1, Oc90, Ocel1, Ociad1,
Ociad2, Ocln, Ocm, Ocrl, Ocstamp, Odad1, Odad2, Odad3, Odad4, Odaph, Odc1, Odf2, Odf2l, Odr4, Ofd1, Oga, Ogdh, Ogdhl, Ogfod1, Ogfod2, Ogfod3, Ogfr, Ogfrl1, Ogg1, Ogn,
Ogt, Oip5, Oit3, Ola1, Olfm1, Olfm2, Olfm3, Olfm4, Olfml1, Olfml2a, Olfml2b, Olfml3, Olfr43, Olig1, Olig2, Olig3, Olr1, Oma1, Omd, Omg, Omp, Omt2a, Onecut1, Onecut2, Onecut3,
Ooep, Oosp1, Oosp2, Opa1, Opa3, Opcml, Ophn1, Oplah, Opn1sw, Opn3, Oprd1, Oprk1, Optc, Optn, Or10aa1, Or10ak12, Or10ak16, Or10ak7, Or10ak9, Or10al3, Or10am5, Or10d5, Or10d5j, Or10g1b, Or10g6,
Or10h5, Or10j27, Or10j3b, Or10j5, Or10p1, Or10q1b, Or10x1, Or10z1, Or11g26, Or11g27, Or11m3, Or12d14-ps1, Or12j2, Or12j3, Or12j5, Or12k7, Or13a17, Or13a19, Or13a25, Or13a27, Or13a28, Or13c3, Or13c7b, Or13c7d, Or13g1,
Or13j1, Or13p4, Or13p8, Or14j6, Or14j9, Or1ad1, Or1e1c, Or1e30, Or1e32, Or1e35, Or1i2, Or1j11, Or1j12, Or1j19, Or1o3, Or1r1, Or2ag12, Or2ah1, Or2aj6, Or2at1, Or2at4, Or2b28, Or2b4, Or2c1, Or2d2,
Or2d3, Or2d3c, Or2g1, Or2j6, Or2n1e, Or2t47, Or2w1, Or2w3b, Or2w6, Or2y1, Or2y14, Or2y1g, Or2y8, Or4a47, Or4a67, Or4a78, Or4b13, Or4b1b, Or4c107, Or4c11b, Or4c35, Or4c3d, Or4d1, Or4d10b, Or4d11,
Or4d2, Or4e2, Or4f15, Or4f60, Or4f61, Or4k1, Or4k15b, Or4k37, Or4k38, Or4k6, Or4s2b, Or4x6, Or51a7, Or51aa2, Or51aa5, Or51e2, Or51f1, Or51f1e, Or51f23, Or51f5, Or51k1, Or51q1c, Or51t4, Or52a5, Or52ac1,
Or52b3, Or52d3, Or52e18, Or52e2, Or52e3, Or52h2, Or52n3, Or52n4, Or52s6, Or52w1, Or52z13, Or52z14, Or52z15, Or56a3, Or56a41, Or56b35, Or5a3, Or5ac22, Or5ac25, Or5ak20, Or5an6, Or5ar1, Or5as1, Or5au1, Or5b121,
Or5b21, Or5b94, Or5d47, Or5g26, Or5g29, Or5g9, Or5h17, Or5h25, Or5i1, Or5j1, Or5l13, Or5m12, Or5p54, Or5t5, Or5t9, Or5w15, Or5w17, Or6aa1, Or6c215, Or6c2b, Or6c38, Or6c66, Or6c88, Or6k4, Or6y1,
Or6z7, Or7a37, Or7a39, Or7d10, Or7e177, Or7e178, Or7g31, Or7g35, Or8a1b, Or8b36, Or8b39, Or8b42, Or8b52, Or8b54, Or8d2b, Or8g18, Or8g2b, Or8g33, Or8g34, Or8g4, Or8h7, Or8s2, Or8s5, Or9a7, Or9g3,
Or9i1, Or9k2b, Or9k7, Or9m1b, Or9q2, Or9r7, Orai1, Orai2, Orai3, Orc1, Orc2, Orc3, Orc4, Orc5, Orc6, Orm1, Orm2, Orm3, Ormdl1, Ormdl2, Ormdl3, Os9, Osbp, Osbp2, Osbpl10,
Osbpl11, Osbpl1a, Osbpl2, Osbpl3, Osbpl5, Osbpl6, Osbpl7, Osbpl8, Osbpl9, Oscar, Oscp1, Oser1, Osgep, Osgepl1, Osgin1, Osgin2, Osm, Osmr, Osr2, Ost4, Ostc, Ostf1, Ostm1, Ostn, Otc,
Otof, Otog, Otol1, Otop1, Otop2, Otor, Otos, Otp, Otub1, Otub2, Otud1, Otud3, Otud4, Otud5, Otud6b, Otud7a, Otud7b, Otulin, Otulinl, Otx1, Ovca2, Ovgp1, Ovol1, Ovol2, Oxa1l,
Oxct1, Oxct2b, Oxld1, Oxnad1, Oxr1, Oxsm, Oxsr1, Oxtr, P2rx1, P2rx2, P2rx3, P2rx4, P2rx5, P2rx6, P2rx7, P2ry1, P2ry10, P2ry10b, P2ry12, P2ry13, P2ry14, P2ry2, P2ry4, P2ry6, P3h1,
P3h2, P3h3, P3h4, P4ha1, P4ha2, P4ha3, P4hb, P4htm, Pa2g4, Pabir1, Pabir2, Pabpc1, Pabpc1l, Pabpc4, Pabpc4l, Pabpc5, Pabpc6, Pabpn1, Pacc1, Pacrg, Pacrgl, Pacs1, Pacs2, Pacsin1, Pacsin2
